Organism: Mus musculus
Source: Alliance of Genome Resources curated wild-type expression
Aspect: anatomical structure

Genes expressed here (1):
- Tspo (translocator protein): (TS28, immunohistochemistry) PMID:24040265

Structure: epithelium of cauda of epididymis
Identifier: EMAPA:29693
Parent terms: part of cauda epididymis; part of epithelium of epididymis
